Pathway: Orphenadrine H1-Antihistamine Action
Species: Rattus norvegicus
Database: PathWhiz, Enrichment Map gene sets
Identifier: PW059735
Note: members projected from human orthologs

Genes (7):
Gnaq, Gnb1, Hrh1, Itpr1, Nfkb1, Plcb1, Prkcb
